SEBASTIAN SYNDROME
Homo sapiens, Enrichr library DisGeNET

Set type: genes associated with a disease
Resource: https://www.disgenet.org

Genes (13):
- CXCL12 (C-X-C motif chemokine ligand 12)
- GP1BB (glycoprotein Ib platelet subunit beta)
- GP9 (glycoprotein IX platelet)
- MPL (MPL proto-oncogene, thrombopoietin receptor)
- MYH2 (myosin heavy chain 2)
- MYH9 (myosin heavy chain 9)
- NOD2 (nucleotide binding oligomerization domain containing 2)
- ODC1 (ornithine decarboxylase 1)
- PNPLA6 (patatin like domain 6, lysophospholipase)
- SDS (serine dehydratase)
- SLC15A1 (solute carrier family 15 member 1)
- SLC3A2 (solute carrier family 3 member 2)
- THPO (thrombopoietin)
